Phenotype: Lumbosacral meningocele
Species: Homo sapiens
Database: Human Phenotype Ontology gene annotations
Identifier: HP:0200133
Parent terms: is a Abnormal lumbar spine morphology

Genes with this phenotype in their diseases (2):
- SC5D (sterol-C5-desaturase): lathosterolosis (OMIM:607330, 1/3)
- BMPER (BMP binding endothelial regulator): diaphanospondylodysostosis (OMIM:608022)
